Organism: Homo sapiens
Source: ChEA3 tissue library, colon
Content: genes co-expressed with the factor in samples of this tissue

Co-expressed genes (300):
ZNF816, ZNF468, CTD-2331H12.8, ZNF28, ZNF137P, ZNF701, IFT70B, ZNF761, CASP8AP2, PARG, TMF1, ZNF550, CTD-2083E4.5, ZNF718, CTC-527H23.1, RP11-1396O13.1, PARGP1, BMS1P4, PGGT1B, MRPS31P5, UBE2Q2P2, BMS1P2, ZNF518A, OR2C3, OR7E13P,
RP11-146B14.1, RBMY2TP, ZNF525, C3orf38, RP5-1099D15.1, UHRF2P1, PDPK2P, ZNF808, AC068279.3, SLC30A5, ADAM20, CTC-250P20.2, ST3GAL1P1, RBMY2EP, KIF27, RPL23AP64, AF131215.1, YTHDF3, SPDYE1, TRIM17, SCAMP1, AC098826.5, GS1-114I9.3, HNRNPA1P62, CTTNBP2NL,
ADAM20P1, PDXDC2P, USP3, TAS2R12P, IFT70A, LDHAL6B, SMG1P6, GJA9, CREB1, CTC-459F4.6, NPM1P26, RP11-572F4.1, PDXDC1, HMBOX1, ZNF883, R3HDML, RP11-27I1.4, CCPG1, RPL23AP34, BMS1P1, RP11-645C24.4, RPL23AP51, FKBP4P1, TMEM260, RP4-533D7.3,
MRPS6P2, CSNK1A1P1, CEP164P1, ABCB1, SIAH1, RP11-697N18.3, SLC25A24P1, LINC00674, HMGN2P35, RP11-526A4.1, ULK4P2, RP11-98L12.2, PA2G4P4, AC092835.2, RP11-23J9.7, KLRA1P, AC009120.3, MGAM2, OR7E126P, ANKRD18CP, SMIM2, RP11-495P10.10, PTP4A1P6, CTD-2562G15.2, RP11-1277A3.2,
RP11-504P24.3, RP11-453E17.3, KRT89P, RP3-472M2.2, RP11-686G8.1, GNRHR, TMED11P, OR5BK1P, PRSS51, RP11-141C7.5, AC010642.2, RAB28P5, ALG10, MED28P7, RP11-50E11.2, RP11-690I21.3, UBE2L2, RP11-77K12.5, ZNF417, ENPP7P4, RP11-84A14.6, UCHL3, RP11-55J15.2, CCDC192, OR52H2P,
AC004381.8, NBPF5P, VPS11, CD99P1, BP-2171C21.2, SMURF2P1, AC130709.1, CTD-2313N18.7, RP3-511B24.5, HMGN2P38, RP11-458D21.5, ENPP7P2, HMGB1P35, RPL13P6, RP13-210D15.4, RBBP4P2, XX-FW81066F1.2, RP11-206L10.8, MRPL35P3, CEACAM20, GPR79P, RP11-262H14.11, MOXD2P, PDZK1P1, ANOS2P,
LDHAL6FP, PRIM2, AC025263.3, RP11-403I13.9, RP11-481L19.3, ZNF839P1, HMGN2P47, OR2A1, AC007875.2, TRGV1, RP11-113C12.4, PFN1P6, RP11-1223D19.1, RP11-496H1.1, SPDYE18, CR848007.2, RP11-204M4.2, RP11-894J14.5, RP11-727A23.8, RP13-210D15.9, RP11-478C6.2, DEFB109B, RP11-119D9.4, BPIFB9P, RP11-303G3.6,
RP11-100G15.12, RP11-157L3.6, AC016582.2, RP11-403I13.4, GIMD1, ENPP7P7, RP11-885B4.2, ENPP7P3, RPSAP41, RP11-64D22.5, OR14A2, SLC16A6P1, RP3-465N24.5, DEFB131A, HMGN2P27, RP11-382B18.5, RP11-481L19.2, CLDN34, RP11-369J21.13, CTD-2207L17.1, RP11-15B24.3, PPP1R2P1, GLUD1P6, CTXN2, DEFB109D,
AC131097.4, FDPSP7, CTC-295J13.3, NPM1P43, DASS-23B5.1, HSFY2, AC007228.8, SPINK7, AC090958.5, AP005242.1, RP11-343C2.7, RP11-266K4.1, ANTXRLP1, TEX12, RP1-172N19.1, UOX, ACOT6, DCP1A, ATE1OSP, PARP4P3, RP11-15H20.8, DEFB109A, RP11-65B7.2, CCDC179, RP11-1221G12.2,
SPDYE5, NBPF1, ERLEC1P1, PFN1P3, IFITM4P, DFFBP1, RP11-74M13.5, AC007272.3, AC007283.4, PGBD4P3, BMS1P12, RP11-433C9.3, RAB40AL, RP11-260N14.1, SNX18P26, RP11-12A20.11, AC144568.4, CALR4P, RP11-214K3.25, C5orf67, PFN1P4, CYP4A26P, BMS1P7, OBI1, OR8T1P,
ETDB, TTC36, CDRT15, SLC6A21P, ZNF705EP, PDZK1, KIF28P, GS1-124K5.8, NIPA2P1, RP11-404P21.9, RPS21P4, OR52V1P, HCG22, FAM25A, FAM25G, SPTLC1P1, EXO5, CSPG4P13, C3orf85, AP002884.2, RP4-614O4.11, RP11-402G3.5, RP11-23J9.6, AC055876.1, RP11-474N8.9,
PFN1P10, MISFA, RP11-553K23.2, RP11-6B6.3, FAM25BP, RFPL1, AC018804.6, ENPP7P1, CCDC150P1, CH17-478G19.2, RP11-586K12.13, NBPF6, NRIP1, AC114737.3, PFN1P8, RP11-340E6.1, OR5AH1P, ZNF256, RP11-576N17.3, RP11-508N22.9, RP11-343C2.9, SIGLEC22P, ZNF705A, RP11-505K9.4, SERTM2

Transcription factor: ZNF845 (zinc finger protein 845)
